# tRNA (cytidine(34)-2'-O-ribose)-methyltransferase activity

Organism: Caenorhabditis elegans
Source: Gene Ontology annotations
Aspect: molecular function
Evidence codes: IBA biological aspect of ancestor

Catalysis of the reaction: cytidine(34) in tRNA + S-adenosyl-L-methionine = 2'-O-methylcytidine(34) in tRNA + H+ + S-adenosyl-L-homocysteine.

Genes annotated directly (1):
- R74.7 (Putative tRNA (cytidine(32)/guanosine(34)-2'-O)-methyltransferase): enables, IBA

Identifier: GO:0141098
Synonyms: tRNA (cytidine 34-2'-O)-methyltransferase activity; tRNA (cytidine(34)-2'-O)-methyltransferase activity
Parent terms: is a tRNA (cytidine) methyltransferase activity
